Gene set: Venous Insufficiency
Species: Homo sapiens
Database: Harmonizome dataset DisGeNET Gene-Disease Associations
Description: A vein disease that is characterized by impaired flow of blood through the veins. (Human Disease Ontology, DOID_10128)
Link: https://www.disgenet.org/browser/0/1/0/C0042485
Set type: disease
Association: gene-disease associations curated from genetic association studies
Measurement: genetic association by data aggregation from genome-wide association and other genetic association studies

Genes (17):
AGGF1, ATP7A, BLOC1S2, COL1A1, COL5A1, COL5A2, F13A1, FN1, GNAQ, GSTT1, NDP, P2RX5, PEPD, PROC, PROS1, PTEN, SMOC1
